# phospholipid homeostasis (GO:0055091)

Organism: Homo sapiens
Source: miEAA, GO Annotations indirect mature

microRNAs (353):
hsa-miR-6823-3p, hsa-miR-548ae-5p, hsa-miR-548ay-5p, hsa-miR-3674, hsa-miR-27b-3p, hsa-miR-526b-3p, hsa-miR-3179, hsa-miR-548k, hsa-miR-1252-3p, hsa-miR-4712-3p, hsa-miR-548d-5p, hsa-miR-6872-3p, hsa-miR-6507-3p, hsa-miR-3192-5p, hsa-miR-564, hsa-miR-6832-5p, hsa-miR-4797-5p, hsa-miR-488-5p, hsa-miR-411-5p, hsa-miR-4324, hsa-miR-548ad-5p, hsa-miR-3609, hsa-miR-501-3p, hsa-miR-17-5p, hsa-miR-548bb-5p,
hsa-miR-7152-5p, hsa-miR-6852-5p, hsa-miR-7-5p, hsa-miR-449b-3p, hsa-miR-1227-3p, hsa-miR-6509-3p, hsa-miR-2467-3p, hsa-miR-2909, hsa-miR-6077, hsa-miR-374a-5p, hsa-miR-33b-3p, hsa-miR-197-3p, hsa-miR-5186, hsa-miR-1251-3p, hsa-miR-1538, hsa-miR-539-5p, hsa-miR-660-3p, hsa-miR-4252, hsa-miR-1273h-5p, hsa-miR-6875-3p, hsa-miR-6847-5p, hsa-miR-6131, hsa-miR-92a-3p, hsa-miR-149-3p, hsa-miR-8053,
hsa-miR-6504-3p, hsa-miR-4722-3p, hsa-miR-6859-5p, hsa-miR-650, hsa-miR-4436b-5p, hsa-miR-1289, hsa-miR-4328, hsa-miR-4745-3p, hsa-miR-4701-3p, hsa-miR-6086, hsa-miR-3614-5p, hsa-miR-3187-3p, hsa-miR-5680, hsa-miR-6516-5p, hsa-miR-548j-5p, hsa-miR-6823-5p, hsa-miR-26a-5p, hsa-miR-613, hsa-miR-5590-3p, hsa-miR-24-1-5p, hsa-miR-548a-3p, hsa-miR-3934-5p, hsa-miR-548am-5p, hsa-miR-4785, hsa-miR-8054,
hsa-miR-5590-5p, hsa-miR-6736-3p, hsa-miR-4278, hsa-miR-4688, hsa-miR-5692c, hsa-miR-24-3p, hsa-miR-6890-3p, hsa-miR-374b-5p, hsa-miR-4752, hsa-miR-1281, hsa-miR-4802-3p, hsa-miR-6840-3p, hsa-miR-1200, hsa-miR-1266-3p, hsa-miR-6743-5p, hsa-miR-3074-5p, hsa-miR-6722-5p, hsa-miR-6807-5p, hsa-miR-3121-5p, hsa-miR-150-5p, hsa-miR-1238-3p, hsa-miR-548az-3p, hsa-miR-6843-3p, hsa-miR-23b-5p, hsa-miR-548av-5p,
hsa-miR-502-3p, hsa-miR-5196-5p, hsa-miR-544b, hsa-miR-378a-5p, hsa-miR-4740-3p, hsa-miR-618, hsa-miR-6824-5p, hsa-miR-128-3p, hsa-miR-135b-3p, hsa-miR-525-5p, hsa-miR-627-3p, hsa-miR-3180-5p, hsa-miR-4330, hsa-miR-5197-3p, hsa-miR-633, hsa-miR-548o-5p, hsa-miR-4495, hsa-miR-4796-3p, hsa-miR-6776-5p, hsa-miR-6869-5p, hsa-miR-2355-5p, hsa-miR-6779-5p, hsa-miR-559, hsa-miR-5089-5p, hsa-miR-495-3p,
hsa-miR-6085, hsa-miR-6783-3p, hsa-miR-621, hsa-miR-7151-3p, hsa-miR-31-5p, hsa-miR-371b-5p, hsa-miR-106a-5p, hsa-miR-616-5p, hsa-miR-7160-5p, hsa-miR-96-5p, hsa-miR-145-3p, hsa-miR-3663-5p, hsa-miR-548au-5p, hsa-miR-588, hsa-miR-4700-3p, hsa-miR-3149, hsa-miR-25-5p, hsa-miR-3916, hsa-miR-6742-3p, hsa-miR-6858-3p, hsa-miR-548ap-5p, hsa-miR-6512-3p, hsa-miR-1206, hsa-miR-4776-3p, hsa-miR-658,
hsa-miR-6778-3p, hsa-miR-449a, hsa-miR-34c-5p, hsa-miR-3689a-3p, hsa-miR-3125, hsa-miR-548y, hsa-miR-6506-5p, hsa-miR-4292, hsa-miR-4663, hsa-miR-548b-5p, hsa-miR-6881-3p, hsa-miR-548h-5p, hsa-miR-377-5p, hsa-miR-8077, hsa-miR-4705, hsa-miR-1236-3p, hsa-miR-369-3p, hsa-miR-6832-3p, hsa-miR-335-5p, hsa-miR-1234-3p, hsa-miR-548ak, hsa-miR-6727-3p, hsa-miR-4695-3p, hsa-miR-6789-5p, hsa-miR-548a-5p,
hsa-miR-6849-3p, hsa-miR-30b-3p, hsa-miR-6791-5p, hsa-miR-6791-3p, hsa-miR-3612, hsa-miR-548e-3p, hsa-miR-4756-3p, hsa-miR-6717-5p, hsa-miR-6833-5p, hsa-miR-342-3p, hsa-miR-34a-5p, hsa-miR-371a-5p, hsa-miR-744-5p, hsa-miR-361-3p, hsa-miR-590-3p, hsa-miR-1910-3p, hsa-miR-640, hsa-miR-34b-3p, hsa-miR-765, hsa-miR-2114-3p, hsa-miR-216b-5p, hsa-miR-4524b-3p, hsa-miR-558, hsa-miR-7107-5p, hsa-miR-95-5p,
hsa-miR-548aq-5p, hsa-miR-545-3p, hsa-miR-302c-5p, hsa-miR-498-5p, hsa-miR-34b-5p, hsa-miR-194-3p, hsa-miR-5692b, hsa-miR-548ar-3p, hsa-miR-520a-5p, hsa-miR-4435, hsa-miR-939-3p, hsa-miR-4485-5p, hsa-miR-670-3p, hsa-miR-6511a-5p, hsa-miR-6720-5p, hsa-miR-6500-3p, hsa-miR-548as-5p, hsa-miR-629-5p, hsa-miR-4524a-3p, hsa-miR-4267, hsa-miR-6516-3p, hsa-miR-3198, hsa-miR-3678-3p, hsa-miR-20b-5p, hsa-miR-7977,
hsa-miR-6780a-5p, hsa-miR-125a-3p, hsa-miR-924, hsa-miR-1303, hsa-miR-33b-5p, hsa-miR-1305, hsa-miR-6829-3p, hsa-miR-495-5p, hsa-miR-7-1-3p, hsa-miR-877-3p, hsa-miR-4438, hsa-miR-548ah-5p, hsa-miR-6749-3p, hsa-miR-6813-5p, hsa-miR-6720-3p, hsa-miR-6736-5p, hsa-miR-6799-5p, hsa-miR-6499-3p, hsa-miR-1262, hsa-miR-548ar-5p, hsa-miR-5193, hsa-miR-4640-5p, hsa-miR-4659b-5p, hsa-miR-764, hsa-miR-135a-5p,
hsa-miR-373-5p, hsa-miR-4433b-3p, hsa-miR-1343-3p, hsa-miR-4309, hsa-miR-4302, hsa-miR-766-3p, hsa-miR-33a-5p, hsa-miR-6747-3p, hsa-miR-27a-3p, hsa-miR-26b-5p, hsa-miR-142-5p, hsa-miR-548f-3p, hsa-miR-93-5p, hsa-miR-302a-3p, hsa-miR-455-3p, hsa-miR-3944-5p, hsa-miR-431-5p, hsa-miR-20a-5p, hsa-miR-6848-3p, hsa-miR-3190-3p, hsa-miR-4659a-3p, hsa-miR-4747-5p, hsa-miR-4659a-5p, hsa-miR-372-5p, hsa-miR-3663-3p,
hsa-miR-7845-5p, hsa-miR-1257, hsa-miR-5688, hsa-miR-552-5p, hsa-miR-6734-3p, hsa-miR-661, hsa-miR-767-5p, hsa-miR-33a-3p, hsa-miR-4294, hsa-miR-548s, hsa-miR-4289, hsa-miR-548w, hsa-miR-1-3p, hsa-miR-1827, hsa-miR-6792-3p, hsa-miR-4695-5p, hsa-miR-5006-3p, hsa-miR-4307, hsa-miR-6777-3p, hsa-miR-5694, hsa-miR-4772-3p, hsa-miR-3158-5p, hsa-miR-4726-5p, hsa-miR-548ab, hsa-miR-7156-3p,
hsa-miR-129-5p, hsa-miR-665, hsa-miR-4755-5p, hsa-miR-216a-5p, hsa-miR-449c-3p, hsa-miR-7106-5p, hsa-miR-4446-5p, hsa-miR-135b-5p, hsa-miR-4691-5p, hsa-miR-623, hsa-miR-4433a-3p, hsa-miR-568, hsa-miR-519d-3p, hsa-miR-143-5p, hsa-miR-508-5p, hsa-miR-619-5p, hsa-miR-1228-3p, hsa-miR-5588-3p, hsa-miR-542-3p, hsa-miR-181d-3p, hsa-miR-106b-5p, hsa-miR-19a-3p, hsa-miR-2113, hsa-miR-3202, hsa-miR-377-3p,
hsa-miR-148a-5p, hsa-miR-548c-5p, hsa-miR-4742-3p, hsa-miR-548i, hsa-miR-7-2-3p, hsa-miR-138-2-3p, hsa-miR-6785-5p, hsa-miR-3679-3p, hsa-miR-4701-5p, hsa-miR-6821-3p, hsa-miR-3135b, hsa-miR-6790-3p, hsa-miR-3689b-3p, hsa-miR-4284, hsa-miR-3689c, hsa-miR-589-3p, hsa-miR-1224-3p, hsa-miR-4728-5p, hsa-miR-6883-5p, hsa-miR-23a-5p, hsa-miR-4659b-3p, hsa-miR-644a, hsa-miR-3907, hsa-miR-548l, hsa-miR-143-3p,
hsa-miR-4308, hsa-miR-6508-3p, hsa-miR-382-5p
